MP:0005145 increased circulating VLDL cholesterol level
Mus musculus, Enrichr library MGI Mammalian Phenotype 2017

Set type: genes associated with a phenotype

Genes (17):
- Alox5 (arachidonate 5-lipoxygenase)
- Apoa5 (apolipoprotein A-V)
- Bbs4 (Bardet-Biedl syndrome 4)
- Bmal1 (basic helix-loop-helix ARNT like 1)
- Cpe (carboxypeptidase E)
- Scp2 (sterol carrier protein 2, liver)
- Cyp27a1 (cytochrome P450, family 27, subfamily a, polypeptide 1)
- Ldlr (low density lipoprotein receptor)
- Lep (leptin)
- Lepr (leptin receptor)
- Lpl (lipoprotein lipase)
- Lrp5 (low density lipoprotein receptor-related protein 5)
- Pltp (phospholipid transfer protein)
- Pon1 (paraoxonase 1)
- Ppard (peroxisome proliferator activator receptor delta)
- Sirt3 (sirtuin 3)
- Txnip (thioredoxin interacting protein)
